Set: Chronic Hemolytic Anemia
Species: Homo sapiens
Database: Harmonizome dataset DisGeNET Gene-Disease Associations
Description: An chronic form of hemolytic anemia. (Human Phenotype Ontology, HP_0004870)
Link: https://www.disgenet.org/browser/0/1/0/C1387532
Set type: disease
Association: gene-disease associations curated from genetic association studies
Measurement: genetic association by data aggregation from genome-wide association and other genetic association studies

Genes (15):
ABCG5, ABCG8, AK1, CGA, G6PD, GPI, HAMP, HBA1, HBA2, HBB, KCNN4, NHLRC2, PKLR, TPI1, UBL4A
